protein O-linked glycosylation (GO:0006493)
Drosophila melanogaster, FlyEnrichr library GO Biological Process 2018

Set type: genes annotated to a Gene Ontology biological process

Genes (29):
- O-fut1 (O-fucosyltransferase 1)
- fng (fringe)
- CG8673 (uncharacterized protein)
- Dpm1 (Dolichyl-phosphate mannosyltransferase subunit 1)
- brn (brainiac)
- shams (shams)
- Oga (O-GlcNAcase)
- CG15651 (uncharacterized protein)
- CG11357 (uncharacterized protein)
- CG30037 (uncharacterized protein)
- CG8668 (uncharacterized protein)
- Efr (ER GDP-fucose transporter)
- rumi (rumi)
- CG3038 (uncharacterized protein)
- rt (rotated abdomen)
- O-fut2 (O-fucosyltransferase 2)
- GalT1 (beta1,3-galactosyltransferase 1)
- tw (twisted)
- sxc (super sex combs)
- wol (wollknaeuel)
- Pgant9 (Polypeptide N-Acetylgalactosaminyltransferase 9)
- CG30036 (uncharacterized protein)
- CG9171 (uncharacterized protein)
- CG31139 (uncharacterized protein)
- nac (neuronally altered carbohydrate)
- CG3253 (uncharacterized protein)
- CG11149 (uncharacterized protein)
- Eogt (EGF-domain O-GlcNAc transferase)
- CG15483 (uncharacterized protein)
